# POU2F2 (POU class 2 homeobox 2)

Organism: Homo sapiens
Source: ChEA3 tissue library, pancreas
Content: genes co-expressed with the factor in samples of this tissue

Co-expressed genes (300):
JAK3, PARVG, MYO1F, CYTH4, PTPN7, CORO1A, PTPN6, FGD2, PSTPIP1, DOK3, INPP5D, ARHGAP9, MAP4K1, WAS, AKNA, RASAL3, PTPRC, CLEC2D, CD37, NCKAP1L, ITGAL, MYO1G, NLRC3, FGD3, SPI1,
ITGAM, HLA-DPB1, CNTRL, PRAM1, LSP1, SP140, MS4A1, ARHGAP30, CD53, RASGRP2, NCF4, SEPTIN1, CD79B, IKZF3, CD22, APOL3, SH2D3C, MOB3A, WDFY4, CTB-133G6.1, BLK, PCED1B, LILRB1, FMNL1, IGHD,
CARD8, TBC1D10C, NAPSB, NCF1, RCSD1, PIK3R5, LST1, IL16, HVCN1, GMIP, PIK3CD, SLA, FGR, KCNAB2, DPEP2, TRBC1, DEF6, TRIM38, HLA-DPA1, AC009950.1, FCMR, TRIM22, CYTH1, ARHGAP45, STK10,
PTPRCAP, ARRB2, CD3E, TAOK3, DOCK8, CSK, IL7R, IFI16, ZC3H13, ABI3, IL2RB, SLAMF6, CR1, GIMAP1, IRF8, DOCK2, HLA-DMB, SNX29P2, JAML, SP100, MFNG, PLEKHO2, IRAG2, MEFV, LCK,
SASH3, LY9, C5AR1, FES, THEMIS2, ZFP91-CNTF, HCLS1, AC005086.3, FAM78A, LAPTM5, LIMD2, HLA-DMA, HCK, MYO9B, CLEC7A, SIGLEC9, GVINP1, TRAF3IP3, CSF3R, RASSF2, GIMAP5, FCGR3A, PTPRE, SLAMF1, LRRC25,
SYK, TYROBP, BCL11B, SP110, PALMD, VAV1, CFP, RFTN1, CD2, NCF1B, NHSL2, TAGAP, PTK2B, CSF2RB, ARHGAP15, RIPOR2, SP140L, HSPA12B, NHERF2, KLF2, ANKRD44, SNX20, DYNC2I1, RASGRP4, ARHGAP25,
IGSF6, IGHV4-34, TRANK1, PTPN18, CTD-2207O23.3, IRF1, AOAH, EVI2B, TLR10, ZRSR2, UPF2, APBB1IP, GPSM3, LILRB3, ZEB2, CD84, HK3, PIK3R6, LAT, PPP1R16B, LILRB2, DTX1, RESF1, LCP2, ARHGEF6,
TASL, NOD1, AIF1, PYHIN1, MAST3, SHE, CD34, CCDC66, RP11-75L1.2, LYL1, ZNF366, SLC25A37, SEPTIN6, ZNF831, C11orf21, FKBP15, STAP1, TRAC, CCL14, CIITA, TIPE2, LAIR1, RAC2, MPEG1, IL21R,
FNBP1, KIF21B, PAX5, GIMAP2, FCN1, ICAM3, IRAK3, C1orf162, NKG7, CLEC17A, ROCK1, DISC1, CCDC88B, CYTIP, PLCB2, CCDC69, LINGO3, IGLL5, BOD1L1, GIMAP6, CAMK1D, CD1C, FYB1, CYBB, P2RY8,
NBPF10, MATK, CEACAM3, HLA-DOA, CD48, LILRA1, FPR1, IKZF1, ZNF236, CALHM6, PIK3CG, SH2B2, AL078584.1, CD180, STK17B, CTB-159G17.4, MEF2C, MS4A7, PTPN22, NLRC5, ENTPD1, MIS18BP1, ACAP1, EVL, APOBEC3D,
EVI2A, MNDA, IGHM, CD79A, HRH2, MLKL, UBASH3A, ARL11, IRF5, C19orf38, SKAP1, CWF19L2, GNLY, CASP1, GIMAP7, GBP1, RHOH, SCAF11, PPM1M, FPR2, TMEM71, TFEC, BTK, ARHGDIB, IRF4,
PLEKHG1, DOK2, RP11-1094M14.8, FERMT3, GAPT, FLI1, GIMAP4, SCIMP, BANK1, PLEK, ARAP2, RP11-686D22.10, CLECL1, BTN3A2, DTHD1, TMC8, PHOSPHO1, LY86, DENND3, TRGC2, MEOX2, CD27, CNTLN, KLRB1, CD7
